Organism: Saccharomyces cerevisiae S288C
Source: Alliance of Genome Resources disease annotations
Evidence codes: IEA electronic annotation

Associated genes (1):
- PLC1 (phosphatidylinositol phospholipase C): implicated via orthology, IEA based on PLCB1 (Hsa)

Disease: developmental and epileptic encephalopathy 12
A developmental and epileptic encephalopathy characterized by onset of refractory seizures in the first year of life with normal to mild developmental delay before onset of seizures but developmental regression and stagnation after seizure onset that has material basis in homozygous or compound heterozygous mutation in the PLCB1 gene on chromosome 20p12.3.
Identifier: DOID:0080459
Synonyms: DEE12; early infantile epileptic encephalopathy 12; EIEE12; PLCB1-related disorder
Parent terms: is a early infantile epileptic encephalopathy; is a autosomal recessive disease; is a developmental and epileptic encephalopathy
